calcium-dependent cysteine-type endopeptidase activity
Candida tropicalis MYA-3404, Gene Ontology annotations

Catalysis of the hydrolysis of nonterminal peptide bonds in a polypeptide chain by a mechanism using a cysteine residue at the enzyme active center, and requiring the presence of calcium.

Identifier: GO:0004198
Parent terms: is a cysteine-type endopeptidase activity
Aspect: molecular function
Evidence codes: IEA electronic annotation

Genes annotated directly (1):
- RIM13 (Rim13p): enables, IEA
